Organism: Rattus norvegicus
Source: Gene Ontology annotations
Aspect: biological process
Evidence codes: IBA biological aspect of ancestor; ISO sequence orthology

Genes annotated directly (2):
- Nsun3 (NOP2/Sun RNA methyltransferase 3): involved in, ISO
- Nsun2 (NOP2/Sun RNA methyltransferase 2): involved in, IBA

GO term: tRNA wobble base cytosine methylation
The process in which the base of cytosine at position 34 in the anticodon of a tRNA is post-transcriptionally methylated at the C5 position.
Identifier: GO:0002127
Synonyms: wobble position m5C biosynthesis
Parent terms: is a tRNA wobble cytosine modification; is a tRNA C5-cytosine methylation
